Organism: Xenopus laevis
Source: Alliance of Genome Resources disease annotations
Evidence codes: IEA electronic annotation

Associated genes (4):
- tnf.L (tumor necrosis factor L homeolog): marker via orthology, IEA based on TNF (Hsa)
- tnf.S (tumor necrosis factor S homeolog): marker via orthology, IEA based on TNF (Hsa)
- il1b.S (interleukin 1 beta S homeolog): marker via orthology, IEA based on IL1B (Hsa)
- il1b.L (interleukin 1 beta L homeolog): marker via orthology, IEA based on IL1B (Hsa)

Further genes annotated to more specific terms (3):
cxcl8a.L, cxcl8a.S, mbl2.L

Disease: vulvitis
A vulvar disease that is characterized by inflammation of the vulva.
Identifier: DOID:3901
Synonyms: vulvitides
Parent terms: is a vulvar disease
Child terms with annotated genes: vulvovaginitis (3)
